BRCA2-related cancer predisposition
Homo sapiens, GenCC gene-disease validity submissions

Identifier: MONDO:0700269

Genes (1):
- BRCA2 (BRCA2 DNA repair associated): definitive (autosomal dominant, ClinGen) PMID:8673089 PMID:8673092
